GO term: digestive tract development
Species: Xenopus tropicalis
Database: Gene Ontology annotations
Description: The process whose specific outcome is the progression of the digestive tract over time, from its formation to the mature structure. The digestive tract is the anatomical structure through which food passes and is processed.
Identifier: GO:0048565
Parent terms: is a tube development; is a animal gross anatomical part developmental process; part of digestive system development
Child terms with annotated genes: digestive tract morphogenesis (2); embryonic digestive tract development (3); determination of digestive tract left/right asymmetry (1)
Aspect: biological process
Evidence codes: IBA biological aspect of ancestor

Genes annotated directly: involved in, IBA (4):
cdx4, nipbl, cdx1, cdx2

Further genes annotated to more specific terms (4):
- foxf1 (forkhead box F1)
- id2 (inhibitor of DNA binding 2)
- tcf21 (transcription factor 21)
- bcor (BCL6 corepressor)
